Organism: Homo sapiens
Source: Enrichr library ARCHS4 TFs Coexp
Set type: genes whose expression correlates most with the named gene across public RNA-seq samples
Resource: http://amp.pharm.mssm.edu/archs4

Genes (299):
CCDC110, RP11-33E24.3, LINC02210, RPS6P20, RP11-612J15.3, AL590762.6, TENM4, SARS1, DYNLT3, RP11-312B8.2, ACER1, FAAH2, CMB9-22P13.1, GLP1R, CTD-2547L16.3, AC005176.2, PSMD10P2, ADPRM, HSPE1P9, INS-IGF2, MTCO1P11, BRCC3P1, MRFAP1L1, CRKL, TRAV41,
MAGI2, IAPP, PRAMEF1, STK3, NOL11, TNPO1P3, SLC68A2P, ZNF563, TMEM116, ZNF385D, RPAIN, MINAR2, RPL21P123, EIF2AK4, CTD-2027I19.2, MED23, SNX16, C3orf18, RPS10P18, PWWP2A, RNF216, RP11-195C7.3, PODNL1, DSCAM, SMG9,
FAM197Y7, BCLAF3, DYNC2I1, PATE2, RBBP5, DSPP, TSHZ3, ENTPD3, PCDHAC2, RNF25, RP11-195C7.2, WDR53, APOOL, RPS26P8, RP11-61L23.2, LEMD1, SLC9B1, IGSF22, GUSBP1, HMGB3, ZDHHC8BP, SRRM4, ACYP1, ENDOV, ZNF841,
KRT18P13, AFMID, MEF2C, RP11-220H4.6, TBC1D13, THAP5, GDPD4, RP11-177B4.1, IFT56, RHBDD2, RPS4XP20, RP11-781E19.1, GRK1, KCTD14, SART3, RP11-384C12.1, GLIS3, GGH, FKTN, MTSS1, RP11-134F2.8, TTC3P1, ANO10, FRY, ZNF543,
PCSK1, RP11-262H14.11, VWA5B1, UBBP5, ABCA11P, LSM3P5, MNAT1, CHUK, RFX6, PNISR, OR7D2, SEPTIN10P1, SYT5, NELFCD, FTLP12, CTD-2192J16.17, CDNF, SNX15, SLC25A34, NPM1P36, NECTIN4-AS1, RP11-179A10.2, AC007163.1, GORASP2, NOM1,
DNAJB9, FFAR1, RP11-216N14.7, HES2, RP11-159D12.5, TCAF2P1, FIG4, RIC3, AL133335.1, MYO16, POLR1B, CTB-1048E9.7, SLC6A1, HNRNPA1L2, RP11-3L10.3, PLEKHH2, NOP56P1, RP11-332O19.2, CBY1, SUSD4, CCSER1, SLC25A1P5, ZFP2, HSPA13, RUFY3,
SP4, AC009060.1, C12orf43, PYROXD1, ADGRF5P1, TMF1, XBP1P1, RPL17P49, SYNGR4, LYG2, AC016142.1, SCGN, DIPK1C, KCNRG, MS4A5, RP11-144C15.2, NUCLEOLINP1, USHBP1, RP11-805L22.2, RP11-204M4.2, EIF1AD, FHP1, TPM3P6, RP11-142L4.2, CFAP221,
ZNF32, PLA2G4C, RPS27P14, RPS2P1, CCDC150, NDN, CYB5D1, HS2ST1, PDE4C, NEMF, RPH3AL, TUSC3, ST6GAL1, MBD5, RP11-80H18.3, DNAL4, INS, PRKAB1, CTBP2P8, WNT7B, AC010287.1, MRPS5, FJX1, BTF3P8, USP9Y,
AC110926.4, RP11-104G3.2, NXPH2, RPL7AP4, ADAM5, ST13P12, AUNIP, PCDHA9, BEX2, BBS10, PPP2R2A, ZCCHC4, UVRAG, TMEM70, ZNF791, CHMP6, ZNF716, RP11-963H1.1, EFNA3, LUC7L, KRTAP9-6, RAB9B, PPP2R5E, FBXO27, ERO1B,
CEP135, CHRNB1, BICRAL, BP-21264C1.1, LMO1, LSAMP, AP000654.5, PPIAP30, RP11-430C1.2, TAS2R3, FAM222A, RP13-926M18.1, GGNBP1, SYNDIG1, AC000041.8, GLOD4, DDIT3, PIGP, CCDC66, IFT172, CAVIN4, PFKFB2, GLRA1, RP11-438P9.2, ZNF19,
RP11-1J11.1, MRPS31P5, TMED4, PATE4, RP11-586E1.1, RNF183, SENP7, AC016549.1, TNPO1P2, TVP23B, ANGPT4, PGAM1P4, HIRIP3, RP11-3K24.3, KCTD9P4, ZNF702P, ARID5B, FAM228A, HIGD1AP17, AC104981.1, METTL2B, TNKS, RP11-74C1.2, NPFFR1, SMIM8,
GINS3, SMG1P4, UPF3A, SLC6A11, RP11-631M6.2, DUXAP7, KLHL33, MMP16, ZNF527, FAM50B, NMT2, CES4A, RP11-307A17.2, ZSCAN12P1, AKR1B10P2, RP11-178C3.6, ZNF264, PDHX, ESRRAP2, IQCK, RP11-432B6.1, IRGQ, AC105052.1, SLC5A2

Set: ZNF343 human tf ARCHS4 coexpression
